# ZNF792 (zinc finger protein 792) (part 2 of 3)

Organism: Homo sapiens
Source: GTRD 20.06
Method: at least one ChIP-seq meta-cluster of the factor in the promoter, -1000 to +100 bp from the transcription start site

Bound genes, continued:
FAF2, CSTPP1, PRPF19, DAZAP2, COMMD3, CRYZL2P-SEC16B, SLC16A5, PSAT1, EBNA1BP2, SH3YL1, FAM187A, RAB20, ATXN7L3B, TBPL1, ABCB9, FHIP1A, KIAA0319L, ZNF71, ENSG00000278077, PPA2, RBX1, NFAT5, ENSG00000225969, GFI1, RXFP4,
ENSG00000176933, GADD45A, RGN, AP002433.1, SDC2, EIF4E2, WDHD1, RPL34, RWDD2B, PFN1, MLH1, ZBED11, TSPAN17, RERE, SOCS3-DT, RAB37, ENSG00000254610, TENT2, SLC25A16, ENSG00000225511, NAGLU, RPA2, EXOSC6, ANKAR, PHB1,
EMILIN2, TTC19, SMAP2, ZNF217, USB1, LRPAP1, SAR1A, BX323046.1, GNAL, ENSG00000264813, CHD6, FERMT2, PPAN-P2RY11, ENSG00000247324, ADHFE1, TEX2, C5orf22, COA6-AS1, SRGAP1, ANKRD65, RPL36A-HNRNPH2, CCNI, STXBP1, MARK4, KHDRBS3,
ZNF778-DT, MILIP, KAZALD1, CBX4, MED31, ENSG00000224579, GPC3, MAP3K14, EGR1, CNPY2, VTRNA1-3, LINC02210-CRHR1, LINC00921, DHX30, TIMM50, HNRNPF, BARHL1, LMBR1, C17orf113, ENSG00000276470, ZNF652, ARHGEF12, CSNK2A1, VSTM2A, TMEM181,
EMC7, ENSG00000238287, DCXR-DT, MARCHF6-DT, BUD23, AL360268.2, FGD4, NDUFC2-KCTD14, PEDS1, DMAC2L, DCAF5, MLF2, LINC01770, DMAP1, CDIPT, MCRS1, ENSG00000271335, SPNS1, LOX, HSD52, TATDN3, CCZ1, TMEM94, PSCA, SLC25A28,
CRK, AL442128.2, S100A4, CFDP1, MIR5093, GCC1, NDUFAB1, EIF3G, AL109933.1, SRP68, ENSG00000260735, ZNF438, ENSG00000184220, HJURP, SPOP, FAM21EP, ATP2C1, DPH2, MPPE1, EZH2, ADSS2, TESK1, GCLC, PPAT, ATP5MF-PTCD1,
EPM2A-DT, ENSG00000262099, ZNF805, POLD3, LSM4, ZNF165, PSMA3, ZNF646, NIP7, DMGDH, BCL7C, GPR85, SARNP, ILF3-DT, TMCO1, ENSG00000263884, GGA3, AC016831.1, TPPP, RAB14, CABP1-DT, FERRY3, ZNF425, SUSD2, H1-2,
P3H2-AS1, BCO2, USP32, FYCO1, UBE2Q2, ENSG00000257252, ENSG00000279283, HAL, ALAS1, ANXA11, ATP11A, TSPAN9, TMEM35B, HYCC2, ARPC3, LOC105371773, AKIP1, ENSG00000151327, MOGS, GTF2H2C, USP42, AC023790.2, CDRT15P3, POLR2B, AL355303.1,
LRSAM1, ARHGAP11B-DT, ENSG00000255508, POLR3B, KIFC1, AC015802.5, TRAF3IP2-AS1, MEN1, LNC-LBCS, NSA2, ENSG00000267321, ZNF84-DT, SNORD49A, EIF2B3, HIGD2A, GLRA1, ZNF7, PPM1K, NBPF12, TGM5, ACE, POTEF, CA10, TIGD2, MAGI1,
TRIB1, RHOJ, SARAF, ENSG00000255139, MBTD1, USP38, AC007991.3, NOA1, MTMR2, SDHAP1, ENSG00000258017, RNU6-323P, GTF2A1, ADGRG3, AL136172.1, KGD4, KCTD21-AS1, SLC45A4, XRCC5, CREM, INTS6-AS1, ENSG00000264545, ERBB3, HS1BP3-IT1, TOR1A,
RXRB, CISD1, ENSG00000205534, ABCB7, CEP170, ENSG00000115239, ZNF543, MACIR, PPP4R3B, IMPDH2, KIZ, C12orf57, SLC25A6, OR7E14P, TBCD, ENSG00000261002, TEX38, CREBRF, CLDN12, LRP11, DRC12, ABCC6, AC006449.6, TMEM245, AL160313.1,
ENSG00000255992, RCC1L, ENSG00000281311, LDB1, DNAJB4, SMIM14-DT, ATIC, BORA, SLC7A11, THOC2, RGMB-AS1, EXOSC3, RTL10, PDCD5, MAP1S, ZNF652-AS1, PHLDB1, VWA1, B4GALT4, ZNF799, IFRD1, ENSG00000279742, ANKS4B, LINC01829, LYRM1,
FAT1, ENC1, PRDX3, ZWILCH, IER3IP1, MLLT3, MAP2K1, DIP2C-AS1, CUEDC2, IL13RA1, OAZ1, EFR3A, ZFHX3, ENSG00000279446, SLC25A5, GAB1, TNS3, EPB41L5, GCNT3, A2M, PNPLA8, CCDC59, MOB3A, DTD1, RABGAP1L,
AC008440.3, NDUFB2, SPG21, NSMF, PNPLA7, PGAM1, SLC38A2, LRP6, NIPA1, RPL7, PCCA, EEF1D, FCGRT, MGAT2, IFNLR1, AC003991.1, RFT1, KHDC4, STEAP1, CDKL3, ZBTB33, ENSG00000273217, ENSG00000261220, FAM86B2, CPNE7,
HS2ST1, SLC13A5, POLR2H, FER, ZNF354B, NUDT6, ZSWIM3, GAPDH, RMDN1, NR2F1, FMR1-AS1, BBOF1, MAPK1IP1L, KIFC3, TAT-AS1, DNLZ, ZSCAN16-AS1, TCEA2, VWA8-AS1, TVP23C, DRAM2, NEU1, CDT1, ZNF791, SELENOT,
STAG1, HINFP, CEP120, PIK3CA, C2CD3, TADA3, PCAT19, DIXDC1, TIPIN, RPH3A, AC145285.3, TFAM, MAT2A, TUBA3FP, OTOP2, MST1, DNAJC1, ENSG00000263212, POLDIP3, PRORSD1P, MIR3189, USP28, GHRLOS, FUT5, RALGPS2,
H2BC21, BZW2, HSBP1, RABGGTB, FAM20A, AP001160.3, FHL2, AL450468.2, SAT1, EOLA1-DT, PTPN4, ZNF620, SEC13, SDK1, HTT-AS, PINK1, PDZD7, TNNT1, FADS2, WASF2, SYS1-DBNDD2, AC103591.3, ENSG00000250264, PCGF2, PIP5K1B,
MGRN1, NDUFA12, NFKB2, TNFAIP2, SLCO2B1, CETN3-AS1, ENSG00000259235, LINC02985, CSPP1, TBL1XR1, ZSWIM7, TMEM39A, ITFG2-AS1, RCC2, POLR2E, RNVU1-24, SOCS3, TUBGCP6, NECTIN2, RPGRIP1L, VKORC1, HMGXB3, COPS9, SPPL2A, PHF7,
OSBP2, ENSG00000272438, PPP4R2, NUDT4, SEC31A, AP5B1, CEP78, TMEM14A, VPS39, IVD, AC009961.1, GTF2A2, AGMAT, MTO1, JADE1, MIR6771, UBE2Z, SLC60A2, AL358472.4, MICU2, C10orf88, ENSG00000246982, PDZK1, PEX26, AC093503.1,
ENSG00000260170, LHPP, OXR1, CCNK, NAPA, RMDN2, ENSG00000278953, RAB11FIP4, SNX10, NUBP1, LEF1, SLC20A2, SGPP1, ANKRD53, ADSS1, PLEKHG6, ENSG00000251583, AC092295.1, AC067930.1, ELOVL2-AS1, FKBPL, FDFT1, BET1, ENSG00000203441, ATXN2L,
ZNF112, LCA5L, RPL27A, IER2, POP1, GAN, TMEM263, HUS1, SPRY2, THAP4, REXO5, MFAP3, RN7SL3, LY6G5C, SMG5, FBXW8, RWDD2A, CELF1, HHATL, SDAD1, MINDY2-DT, DRD3, FAM135B, PYURF, PIWIL2,
FCHSD2, CHMP6, MRM2, CASP9, SLC51A, ENSG00000231856, XTBD1, SLC6A13, ETF1, SCLY, COG3, DVL2, ZNF252P-AS1, AC009126.1, QTMAN, ENSG00000255292, ZNF345, CCNB1IP1, LINC02980, AKT1, HMGB2, HDAC11, ADRM1, EBAG9, CACNG2,
BMS1P4-AGAP5, STK4-DT, RBM8A, RTCB, KDM8, IQCB1, TRIP10, CUL4A, LINC01145, MAP3K10, EPHA2, PAPOLA, ENSG00000269054, AP1B1, SPOUT1, ARFRP1, LOC102724023, ENSG00000225138, TBC1D15, MAPKBP1, CD68, UBR2, DCTN5, POLR3C, ECPAS,
ENSG00000228624, TIMP1, SRSF9, JRKL, ARHGAP40, ZNF225, LINC00467, LOXL4, FN1, MCOLN1, EHBP1, ATF7IP2, MCM3AP, COG2, NUP214, PEX5L, TAF13, AL109811.4, ERAP1, SPATA41, LCDR, LSM7, ALDH3A2, CCR10, ABCC10,
ENSG00000280671, GPR158, KIF13A, ZNF248, LAPTM4B, ATP6V0E2, CEP152, EEA1, SERPINH1, PPEF1, EXOC2, FBXO42, HMGN1, MTERF1, CTDSP1, APOA2, AL583722.2, ENSG00000272994, ENSG00000242797, SPOCK2, COX8A, AC022336.2, PVT1, TMEM69, SLC25A12,
DSC2, SMAD3, DLST, PUS3, GYG1, SRRM3, ARMH1, SRC, EIF3B, FBXL20, PSMA5, SCNN1G, FAM241A, CRYM, EVL, PRDX1, ARHGAP24, RMDN3, BCL2L11, AC009087.1, PYCR1, MSH5-SAPCD1, DTNBP1, RECQL, LLPH,
COX7A2, GABARAP, ENSG00000226239, AMN, SOCS5, RARS1, L2HGDH, USP38-DT, ACTR8, ZNRF3-AS1, TMEM98, ZNF252P, NECAB3, CCL20, NGLY1, NPTN, CDC16, SREBF2, EIF4ENIF1, C2CD4A, USP33, COPS8-DT, MIR4479, GAS5, RNU6-745P,
ZC3H12A, TMEM129, CCN2, SAMD4A, ATP6V0D1, ANKEF1, RAB24, DHRS7, RTKN, KANSL1-AS1, ASTN2, AC078846.1, NUP50, H4C2, SNX25, HTR1A, ATP5F1A, MRPL21, MOCS2, TUBB3, AXIN2, SMURF2, GZF1, APH1A, COX10,
TMED2, AC004771.3, SQLE, APOL2, FDXR, TRIM44, SLC25A33, CENPO, COMMD1, ENSG00000277112, NELFE, MIR4449, MPND, GCLM, AC084018.1, RNF216P1, CDYL2, NEPRO-AS1, LPCAT1, AC004233.2, PUSL1, STIM2, DNAJB2, TFF1, UGGT1,
WTAP, TNKS2, SLCO4A1, ENSG00000196295, GMNC, DPY19L1, TRAK2, SERHL2, RPS4Y1, LINC02363, NFE2L2, KDM6B, SPICP4, USF2, UVSSA, RAB35, RFX2, TAX1BP1, SLC49A4, OTUD7B, RPL15, ENSG00000200084, HSPE1-MOB4, ABCA5, ZSCAN26,
ENSG00000279840, TRPV2, XPOT, DLGAP4-AS1, PRSS27, MEX3C, UPP2, PSEN1, FBXO15, REL-DT, PDIK1L, ZNF587B, IDE, MAPK8IP2, CD80, NUDT8, PTP4A1, TRIM67, PSMA2, ANO7, NONO, ARL8B, FASTKD1, ORC6, RFX7,
VASN, ZNF213, LGALS8, OAF, CTR9, VGLL4, DMWD, KDM5C, DUSP1, ENSG00000273269, PDZD9, EPHX1, ABCD4, GPAT3, ENSG00000203804, PXK, AC242426.3, ZBTB34, AC110285.6, TPK1, ZNF19, ALKBH8, SUCLA2, LOC101927344, FBXL19,
ALG12, AEN, DDX31, ENSG00000255439, ENSG00000225506, TBCB, CDKN2C, SSU72, SLC35B1, RPSAP31, SCRIB, PPP3CB-AS1, CETN3, MDC1, BMERB1, AC008686.1, XRCC3, ENSG00000206828, CBLL1, AC012511.1, YBX1P7, ENSG00000266501, TAF4, GGNBP2, LRIG1,
ENSG00000281010, TBC1D20, SP3, PCNT, KBTBD4, SUB1, CASC11, SNX5, LACC1, DUSP10, NDUFS4, FAM186A, TRIM28, TASOR2, ENSG00000266933, HAUS8, ROBO3, ZSCAN29, ABL2, PIP4K2B, LOC105372988, AC011445.2, IPO4, HEY2, AC083843.2,
SLC35C1, ZKSCAN2, NOMO3, G2E3, DDX39B, ETHE1, NKX2-1, ENSG00000273674, SORBS1, TTC23L, PRKAB1, RNF38, DCAF13, ENSG00000252192, ENSG00000268744, B4GALT3, NRSN2, STIM2-AS1, KCTD19, CRYZ, COA3, DLG3, LINC01962, SIX1, CC2D1A,
SNRPD2, AC084871.1, CNTNAP5-DT, RNF157-AS1, HLF, RBPJ, SMOX, MAN2C1, WDR31, PDLIM1, GEMIN6, ERO1A, ATMIN, ZNF589, PRKAR1A, HOXC9, C1QBP, ALG1, ENSG00000275395, GINS1, RC3H1, PSMD14-DT, B3GLCT, DIP2A, ENSG00000224786,
GTF2IP12, TAFA2, ENSG00000248925, ENSG00000272192, RIPK1, KDM3A, AHI1, MIR924HG, SGCE, SRA1, GLUD1, SKIC2, KLF5, MTMR4, ENSG00000275634, VPS25, ZC3H14, MYO10, RPH3AL, AC009269.5, LINC02609, RCN2, C21orf58, CENPA, HEG1,
CSDE1, PTGES3, SCAPER, CCDC162P, PUS1, CAMK2D, AC026803.2, DLC1, SLFN12, UBA6-DT, ENSG00000263293, NXF1, ENSG00000259467, METTL15, SS18L1, ERCC3, DIABLO, SMTN, CCDC22, DNAJA2-DT, POMGNT1, ELOVL2, SAP30-DT, AL357127.1, RRM2B,
ENSG00000279691, ZNF556, SH2D5, TFEB, ENSG00000141979, RPS15, CBLN3, BNIP3, TJP3, SIRAL1, ADRA1A, OGFOD3, IL4I1, KAT6A, TRAF2, HNF4A, RNF103-CHMP3, SMAD7, ROBO1, KLHL21, MNT, LCOR, MAHAC, ZFHX3-AS1, ENSG00000224321,
YKT6, SPRYD4, AC134043.2, LONP1, ENSG00000233058, SOX9, AL139288.1, SMG6, RNF34, VSNL1, GBA1LP, PDSS1, TTLL12, LYZ, MTHFD1L, TDRP, SLC7A7, ENSG00000225446, CACYBP, PNRC1, TMEM106C, CALB1, PPP1R8, GTF2IP4, LINC02331,
LINC00957, ALS2, MIR1915, WWTR1, PIK3R2, USH1G, SLC12A1, HSD11B2, GNAS, HARS2, TAF5, COL9A2, CCDC74B, RPL3, ABALON, ENSG00000181135, P3H1, AZIN1, SEMA6A, GDF15, VTA1, LACTB2, ESAM-AS1, ZC3H7B, DNM1,
SMC1B, ENSG00000262801, SAE1, CPQ, SSUH2, BCKDK, CEP76, MON1A, SMOC1, RPS6KC1, LINC02458, MIR2113HG, TNRC6A, CDV3, CLIP1, RPS3, RBM45, ENSG00000228432, ABHD14A, PPP4R3B-DT, TF, ENSG00000270332, PPIL6, COMT, AC008443.4,
NFIA, AC024267.6, NCOA4, NES, GUSBP2, SH3BGRL3, RPL27, MRPL57, MASTL, AC116025.2, ALDH18A1, NPC2, CERS4, STK17B, AC083900.1, NOP56, ZNF317, ZNF526, FRG1-DT, TDRD7, RNF182, STIL, AC012615.4, ARHGAP27, HDAC10,
MON2, CPTP, ALYREF, LSM5, AC067750.1, NOD1, ECHDC2, ENSG00000228791, ENSG00000170919, SOCS4, WAPL-DT, FTSJ1, PER2, IFT88, SCG2, SNORD13, ANGEL1, WEE2-AS1, PPP1R2, CHPF2, PAQR4, WDR25, CHST8, YBX1, RAB17-DT,
FBXO8, ETAA1, ENSG00000253695, TGIF2, ADAMTSL4, DBIL5P, PITPNA-AS1, ARMC2, UBE3C, NDC1, HISLA, LINC02722, LOC100288637, PDE6D, CZIB, PLIN2, SRGAP3, SLC39A13, UTP14A, ENSG00000231441, ENSG00000229582, PLEKHM3, AC087239.1, ZC3H6, LGR5,
POLD1, BOLA3, TIMM10B, LOC101927993, ENSG00000217801, RPL21P43, ENSG00000253390, RAB11FIP3, DGAT1, C2orf72, NR0B2, MEST, AP003419.3, ENSG00000228709, WIZ, TBP, C17orf67, STAM2, KHK, ZNF280C, RN7SKP92, ENSG00000255968, SPRY4, NDUFC2, ARHGEF25,
AC005614.1, AL049775.3, CIT, NIPSNAP2, HTR5A, RALGDS, CDK17, LINC01623, COQ8B, ZNF8, ENSG00000256377, GLI2, ADAP1, RNF215, RPL29, RAB9A, SAR1B, SNHG7, MIR762HG, LINC01844, C5orf24, WDR53, UMPS, SH2D6, HSPA14,
MPC1, ENSG00000268061, ENSG00000280277, MRM1, ANKRD11-AS2, ACOX3, VEGFA, AF111167.1, AC010327.5, NACA, ENSG00000214900, LBHD1, ENSG00000277108, NOMO2, SDR39U1, ZNF277, SART1, PIERCE1, ITGB1-DT, ENSG00000248461, ARL5A, PFDN2, UGP2, ZKSCAN4, DNTTIP1,
TRMT61A, CEBPA, MRPS34, PNPLA4, DENND10, PLEKHA8, TPP2, AC010997.3, RF02164, C8orf33, GTF2E2, NRAS, NSMCE2, MYO18A, DSTN, PRLHR, ARFIP1, NEMP2-DT, FAM184A, BEST1, NHERF2, PCGF3, AFF4, ZNF91, DRG2,
AC114956.1, ZMAT2, SLC25A36, VRK3, RAB2B, TTC14, AQP7, ZNF263, ENSG00000265758, AC005288.1, CYP24A1, CASP8, DCUN1D4, DLG4, AC078802.1, PIP5K1A, PPM1K-DT, SERP1, CLCN3, SF3A3, SLC39A4, RARS2, TTR, UBALD1, ICE1,
CLK1, EXO5, NR2C2, MPC2, MCAT, AIG1, ENSG00000280734, NAT9, EIF4A3, LINC00881, ELF2, TFPI, ONECUT1, SFI1, PRAG1, MFF, NID1, GSDMD, MIR4515, RPUSD4, AC120498.9, POLR2C, ENSG00000064489, SCGN, RNU1-6P,
NUPR1, TMPO-AS1, GPR137, KCMF1, PRKCI, LRMDA, C1RL-AS1, AC012506.2, PDE7A, BBS10, DPY19L3-DT, CENPS-CORT, AKAIN1, VTI1A, SNUPN, TMSB10, MIR300, MIR4519, ENSG00000276784, TOX3, CNPY4, BANF1, ENSG00000255966, PROSER2, JARID2-AS1,
CCZ1B, ENSG00000272931, PUS10, ENSG00000259409, ENSG00000229498, ZNF563, SUMO1, NAMPT, ZNF232, ENSG00000255401, NKAIN1, RPL39, ELOVL5, FBXL5, ERLEC1, GON7, ACLY, DNAJC19, LY6S-AS1, SUN3, C19orf73, KBTBD7, UNC13A, EPC1-AS1, AL513165.1,
MIR7973-1, ZDHHC8BP, TBC1D8B, CALD1, TTC39C, CCDC134, SAT1-DT, GTPBP4, U2SURP, ENSG00000247844, ENSG00000230084, SCN8A, MTF2, AC013546.1, MRPS23, ENSG00000283208, G6PD, EBPL, ANO3, PSMA1, SNORD118, MTA1, UBIAD1, HAUS3, SYN1,
AL627171.1, NEMF, NASP, ENSG00000260213, ENSG00000267001, SDCCAG8, ACAA1, ENSG00000256514, ENSG00000230530, CWC25, LIX1L-AS1, SEZ6, CDK19, ITGB4, NTMT1, GLDC, LRRC59, ASAH2B, ZNF654, TMEM33, ENSG00000260274, GHET1, RANBP2, ACOX1, SGTA,
RAB11A, PSPH, TMEM128, KIF12, AGBL5, RIN1, ENSG00000196741, SDCBP2-AS1, USP46, SCAF4, PIK3IP1, PRPF38A, SNRPA, AC005920.1, RHBDF1, BUB1B, B3GALT9, AKAP9, FAM237A, FBXO34-AS1, DSP, ZNF16, ENSG00000235010, GPR35, AL359382.1,
DUSP11, TMEM198, NUTF2, ENSG00000255872, CHRNB1, ZSCAN30, GADD45GIP1, UAP1, ISOC2, ZNF271P, FXN, CNIH1, SFXN5, AC010487.3, NIBAN2, SCARNA2, MYBPC1, H2AX, FOCAD-AS1, MYOM1, ANKRD40, SPATA33, ZBTB37, NIPAL3, MYNN,
PIDD1, PTGR3, APOH, ENSG00000268870, FSAF1, MIR4470, MVD, ABITRAM, XPOTP1, SLMAP, GAS2L3, GTF2B, ALG10B, FST, LINC00229, MFSD12, DNPH1, ASPSCR1, IKBKG, PCYOX1, FOXP1, ENSG00000252211, DPH5-DT, PEX3, ENSG00000172014,
TMTC2, COMMD4, ENSG00000198948, C12orf60, ZNF843, ZSCAN32, CCNC, MAP2K5-DT, DAAM1, ENSG00000253603, ALG10, LOC100507250, C5orf34, AL358933.1, VPS53, WDR18, SFXN1, LATS1, SINHCAF, ENSG00000277986, MIR638, CNTRL, DHX35, CHCHD7, POU2F1,
NDFIP1, NSD3, ENSG00000273270, TMEM220-AS1, MRPS6, LIMD1, TIMM23B, MIR3178, THADA, LRAT, STX16, LGI4, CCND1, AANAT, CCDC43, ARHGEF2, LYAR, RMP24, UBAC2, RAP2B, APBB3, EOLA2, ANKRD36C, CARS2, NANOS1,
KLF6, SPATA13, ALKBH3, ZNF701, CLASRP, ACADSB, NOS1AP, CHAF1B, QSER1, MINDY3, ETV4, PLCXD2, MORF4L1, WBP11, ZNF615, ENSG00000227790, BRICD5, ENO3, SCAND1, ENSG00000256030, SUMF2, GRM1, PRDM4, CCNL1, BFAR,
ENSG00000224157, TMEM242, DIMT1, PYGO2, RNF43, PTPRS, PWP1, RRBP1, ADH6, AC015912.3, ANKRD50, POFUT1, WWTR1-AS1, FAM86JP, MYH9-DT, MED26, DDX1, RNU5E-6P, DDX55, ZNF440, ACAD9, CCNE1, CDC73, H2AZ1, TTC23,
C19orf12, PCMTD2, SREBF1, AC012358.3, KRTAP5-AS1, RBBP9, MKRN2, RNA5SP146, DENND1B, POLR3D, C17orf100, COMMD3-BMI1, KIN, AC099313.1, VPS37A, VWCE, CCNP, MRPL41, TDP2, MARS2, EDEM2, RNF128, SEPTIN7P2, AP2A2, HYPK,
ENSG00000274259, SSB, DNAAF1, CLTCL1, AL138762.1, GLCE, TMEM44, SLC35F5, ENSG00000257135, CCT8, ZYX, INAVA, USP9X, CLIC1, LIN52, CORO7-PAM16, TNPO2, AC233992.1, SLC8B1, LOC105369728, FOXD3, MMS22L, PDGFRB, NOL7, H4C11,
ARID3B, SORL1, KPNA7, ENSG00000198211, KLLN, CCDC6, RAB40C, SLC67A1, ZBTB4, CLN6, SARDH, ENSG00000254854, MSANTD2-AS1, TAMM41, RHOT2, UNG, XPO5, NKPD1, ROR1, ENSG00000255835, CHCT1, DECR2, DLGAP5, AC011815.1, TRA2A,
RABIF, TRMT13, RNF19A, AC007601.2, SSBP1, AL596094.1, C17orf75, KIF22, CTNNBIP1, NBPF9, MED21, PPP2R1B, FO704657.1, ENSG00000248334, NOP10, UGCG, EPS8L2, PKNOX1, WDR74, ST6GAL1, HYAL3, DPY19L4, HAUS5, VIRMA-DT, AL162231.2,
BOLA1, ENSG00000276141, SRP54, POLR1HASP, ZNF226, GSR, CARMIL1, LENG8, USP13, PIKFYVE, ENSG00000279212, GDNF, UBXN6, PRMT7, H1-9P, TAF12, ZNF143, INTS12, ZNF687, NBPF25P, PSMB5, GLO1, ENSG00000268750, TAF9, ADAT1,
CNTD1, ENSG00000206417, LMO7, NPSR1-AS1, TUT1, LARGE1, CERS6, LRRC40, H3-3B, LOC124901355, FAM43A, PTBP3, CENPS, TPGS1, ENSG00000267228, RFC1, PELP1-DT, ENSG00000269303, SDHC, LAMP1, TRMT61B, ENSG00000255104, HSPH1, F10, LMO4,
SAXO4, ARMC6, CUEDC1, ABTB2, MGA, PROSER1, SLC30A6, SNAP25-AS1, GRK5, TSEN15, AL163953.1, ENSG00000257489, CDC5L, TFG, TRIM46, ADCY6-DT, ATAD2B, VPS13B-DT, BAP1, AVL9, TMEM68, IL40, MAPK8IP3, NSL1, TCERG1,
ENSG00000272662, ZNF432, USP4, ENSG00000272162, MBTPS1, LOC105369167, MSH5, ENSG00000259522, ZNF670, ENSG00000230201, ZNF169, GLYR1, TUBB4B, ARHGAP45, RNF141, ENSG00000253618, ENSG00000279126, STAT4, DPY30, IFI35, UBE2F-SCLY, NCBP3, TMEM126A, KRT19, STXBP5L,
EIF4G1, RUVBL1, TMEM147-AS1, ENSG00000279886, CNOT11, ICE2, TSC22D4, CST9, ADM2, B3GAT3, SAXO5, AC069185.1, NMBR, FLNA, SRP72P2, EAF2, ABCE1, UBA2, ACAD8, PTGES3L-AARSD1, ANP32E, TMX3, COL6A4P1, RCL1, UBR5,
AC022511.1, SLC44A4, TUBA4A, OSER1, SNHG17, THAP3, PTBP1, TMEM170B, PPP2R5E, PELATON, TRMT1L, TLL2, ENSG00000225264, ITM2B, ARHGAP17, IDH2, AC114730.1, AP005329.3, POLR3GL, SNORA16A, EFCAB13, TCFL5, EXOC3L1, ENSG00000261071, ABCB4,
UQCC1, HNRNPA1, SERPIND1, TMEM170A, TIMM13, PPIC, EAPP, MGAT1, AC020659.2, FANCL, SSR1, AKR1C1, DNAJC27, MRRF, AADAT, F12, POM121C, OTULIN-DT, MAP2K4, NOL11, ARB2A, GTF3C5, LINC01730, FAM76A, SMAD5,
RGMB, RNU6-1106P, RPS3A, PDCL3, CAPN15, NSUN4, CGB2, ATXN1L, ZNF628, Z82244.2, CMTM3, ZNF621, PIWIL4, CCDC97, BBS1, TNKS2-DT, SNRNP200, KLC4, AC104123.1, COL1A1, AKAP1, MTX1, INO80C, SRSF5, MEMO1,
UBAP2, VPS33A, ZNF781, AL592494.2, ADD3, MARCHF8, LARP1, XYLB, PYCARD, FANCG, MSRB2, GPHRA, CHD2, ENSG00000237436, BAZ2B, NDRG2, BUD31, CES1, SLC60A2-DT, BHLHE40, ENSG00000236816, LOC124906194, DCDC1, RAD21, BRME1,
LOC124900322, TNNI2, FAM114A2, GSTO1, PTCD1, ENSG00000258186, UBE4B, TAGLN2, R3HDM2-DT, BMP2K-DT, TEF, NCOA3, FSD1L, FAM219A, ENSG00000260285, ENSG00000269749, CST3, CTHRC1, SYT7, HP, TMED6, HDAC1, PTPN12, HERPUD2-AS1, AARS2,
RSF1, RPL4P6, TPRN, ZMAT5, ACIN1, ENSG00000272822, FTH1, AC008750.5, ENSG00000280362, LOC101927687, AL133551.1, ENSG00000270419, PDCD10, ENSG00000267750, CIMIP6, AP001269.4, ENSG00000227262, CPS1, ZNF569, SHISA5, FUT8, LINC02542, TSPAN4, MRPL15, TPR,
AL158152.2, BRWD3, BATF2, AC015795.1, ENSG00000228839, PDHB, PRPF18, GMNN, AK7, GGT1, RN7SL688P, CYP39A1, AC091965.1, RNU6-599P, RBM22, BMPR1A, AL121906.1, RNU6-728P, CAPS2, MRPS7, HSPA1A, PSMA7, LINC01124, AHCTF1, UQCC6,
A2M-AS1, ZFAND2A-DT, DNAH14, UQCRC1, ZKSCAN8, SIX4, GLUD1P3, PTRH2, ENSG00000264914, DLX1, KIF23, ZNHIT6, MIR6781, MIR7-3HG, PXDC1, MXRA8, RPL41, ISG20, PRDX2, AC117394.2, FABP3, PIGZ, SNX30-DT, KIF5B, ATP13A4,
ENSG00000270507, ZNF765, PHLPP1, COMMD6, ENSG00000272657, SIRAL2, LRRC23, FAHD1, CLSPN, TSHR, PSAP, ZNF140, PRXL2A, FAABTP, ZNF587, MCM3, ZNF224, JSRP1, NUP155, ENKUR, ARL4D, SNAI3-AS1, DIDO1, LZIC, CCDC126,
SELENBP1, ALAD, DNAAF19, HAUS1, ZFP1, SYPL1, CCT4, TAF9B, TCTN1, VSIG10, LOC124902453, DIAPH3, COPS7B, ATP13A3, NFKB1, TMEM106B, MTFMT, ENSG00000238290, SERPINF1, TOMM34, AP001062.2, NKIRAS1, CNOT8, PHC2, TBC1D2,
PPP4R3A, ESYT3, RABGAP1, UTP11, R3HCC1, NAGA, CPT1B, TMEM91, GPX3, AL731577.2, AC073508.3, DFFA, HPS3, NSUN2, TMEM234, TEAD4, KIF20B, AVPI1, SLC39A8, ZDHHC4, LOC100419318, PCBP4, ANAPC11, ZNF596, ENSG00000259060,
ATG14, EXOSC2, HSPB9, SLC51B, SLC2A4RG, COX4I1, TMEM62, YPEL3-DT, FRMD6, FBLL1, LOC105370921, PYROXD1, RNU4ATAC, SH3BP4, ANKRD28, HPN, SPIN3, TRAPPC3, CATSPERD, ENSG00000261717, GBA1, ENSG00000256159, ZNF280D, TATDN2, PIGX,
GPR37L1, SCAND3, TSN, SLC12A5-AS1, HID1, AC110769.1, SH3KBP1, UGGT2, ASCC3, COTL1, WASHC2A, TM4SF5, COSMOC, AL355803.1, MT1X, PMPCB, CIPC, HSD17B6, MANF, CD22, AJ009632.2, MED19, ZNF200, SOX18, TIGD4,
MHENCR, AC021594.2, SUPT3H, NLN, COL27A1, ZNF549, AL357033.3, ARL6IP5, SCAT1, PAQR3, ENSG00000169093, SNORA13, N4BP1, WTAPP1, FAM229B, URI1, SERPINA1, FYN, ALG5, RNU6-7, ZFP62, EMC4, ABRAXAS1, EPOR, AL583722.1,
ENSG00000267395, RNF207, NUDC, ATP5MF, VAMP8, HSF4, C12orf76, CLCF1, TTC39A, ENSG00000225806, CUL5, TMCO6, MFF-DT, ENSG00000223473, ETS2, TRIM26, SBNO2, KLRG1, ANKRD10, ENSG00000279744, KLHL5, AL160291.1, PTPN9, PPM1H, ENSG00000233825,
ENSG00000237601, ENSG00000270299, MSH6, SEC14L1, FAM193B, ANKRD20A11P, ATP2A2, AL353708.3, ACTL6B, AL390195.1, FBXW4, FAM133B, MINCR, TMEM230, ACAP3, LANCL2, HS3ST3B1, ABCF2, ERCC6, ADGRG6, AC073314.1, WDR24, METTL16, MRPS14, FAM47E-STBD1,
SEPTIN7, PDS5A, GORASP2, EIF2B1, PCK2, PDCD6, UBAP2L, DDIT4, LOC105274304, NAA20, RAP1B, FBXO45, ZFAND5, ZNF213-AS1, ENSG00000231170, CEP57, SNORA3A, SCG5, TTC13, OGT, BLOC1S5, RALGAPA1, PLCG1-AS1, NIPA2, MRPS16,
GMPS, TMEM248, SLC35A1, NEAT1, MED14, AP2B1, BRF2, CCND3, ZNF703, CDPF1, TBC1D14, ENSG00000249085, WDFY1, UQCC5, PHRF1, NEU4, ENSG00000279306, GATA2, ENSG00000273734, ENSG00000215158, MAML3, BPTF, CPOX, ZNF443, FUNDC2,
ABRAXAS2, PROZ, SLC17A6, CNTROB, HMGA1, GOLGA4, CDK11B, FPGS, CDC40, DCAF17, MTERF3, ZNF780A, NCSTN, GSN, SORBS2, LINC03009, TBCEL, ATL2, SRP72, PSME4, ENSG00000247199, ENSG00000249673, HMGA2, ZNF503-AS2, AC073842.2,
ENSG00000221990, MIR6821, DDX6, THUMPD2, NRDC, ZNF282, LRRC20, ENSG00000227589, UBE2Q2P1, EXOC7, TNIP2, PPIA, PSMC4, LOC124905119, NREP, TBC1D22A, NUTM1, SPHK1, RPL13, SH3PXD2B, MBTPS2, LOC101927572, UQCC2, SNRPB2, PELO-AS1,
DDX11L5, NRP1, METTL23, RPF2, CRAT, FAM151B, GRK6, GATC, SCP2, CAPN7, ACSL3, KCNH6, MTFP1, MIR5708, DHRS13, GEMIN8, HMGCL, FKBP2, ENSG00000261348, STUM, ALKBH1, MEX3D, LOC124904154, LINC01291, RNF25,
PYROXD2, CCDC92B, AL137856.1, USP1, CRIM1, POLR2I, TMEM237, JMJD6, CCDC124, ENSG00000228782, AC091212.1, LTBP3, DYNC1H1, ZBTB35, FAM120B, GABRE, STARD4, CPEB2-DT, AC092944.1, RAD18, BRD3OS, NHSL1, WDR45B, AC022146.2, MSI2,
RNU6ATAC, BAX, PFKFB3-AS1, TXNDC9, ZNF26, MAPK8IP1, BCAP31, KIAA0753, DRAP1, MTCO3P47, Metazoa_SRP, CYB5A, VGF, ZNF267, ERLIN1, B2M, CTNND1, KLF10, FARSA, LNCATV, TTC16, RSU1, ZNF783, PSMC5, SNRPB,
RDX, CFAP96, OAZ3, TRMT5, BICDL1, RPL23AP82, VPS28, ENSG00000248821, TIMM21, ZNF221, DUSP9, SNHG3, ENSG00000227236, TRAIP, FLOT2, KIAA1958, HSPA8, ENSG00000268107, NDUFB3, RPS27A, TOMM7, VPS26B, CLHC1, POGK, SEPTIN7-DT,
TECR, STRADB, LINC01629, LOC124904613, ENSG00000254732, PLXDC1, CXCL8, NPDC1, PSMB6, XNDC1N, GPT, POP4, ANKRD13C-DT, PRMT5-DT, QKI, TMEM14C, SCAMP1-AS1, DMD, SEC62, RIGI, RPL24, OTULIN, KCNAB2, ZNF114, FGL1,
DTWD1, ENSG00000162840, ZNF286A, CPSF6, CASKIN2, TEAD3, LTN1, PAK1IP1, NINJ1, AKAP19, NAA80, PIGV, GPR199P, CCNF, NDUFB9, AC074044.1, CCDC121, RPRD1B, BTBD7, MIR193BHG, ZYG11A, ENSG00000273004, C5orf63, PDXK, ZNF148,
C1QTNF6, DNAJC7, ART4, CLK3, GXYLT1, SEC14L5, CHRNB2, SHTN1, PARN, ENSG00000144785, SRP19, DPP9, SNRNP48, PFN2, TNIP1, ZFP36L1, FBXO31, ARPC5L, C3orf52, AP003306.1, C22orf46P, ZNF827, MCPH1, CBFA2T2, ENSG00000272459,
SLC22A23, EFNA3, PIGBOS1, ARID5A, MIR7973-2, TOMM22, ENSG00000268643, MRPS27, TMC6, ACP3, AC103952.1, SEMA3B, RNA5SP351, CBLL1-AS1, ROGDI, EEF2K, RRAS2, NUDT9, RNU11, CCDC82, SLC17A5, KIF2A, KCTD10, HPS6, SEPTIN7P13,
ENSG00000230647, AP003068.1, ABHD12, SNX29, MAPK11, CYP4A11, TMEM51-AS1, GCA, ZNF570, NFATC4, ENSG00000266575, KIAA2013, SLC19A2, GAL3ST1, TRIM2, TOX4, EIF1AX, SVIL-AS1, ITM2C, TADA1, HERPUD2, ISOC1, NUTM2B-AS1, EMC3, QARS1,
PRPSAP1, CALCRL, AL360012.1, PMEL, ENSG00000271284, ENSG00000158747, BRD2, SLC2A1, CFAP69, PPFIBP2, ARIH2, APP, CRADD, TINAGL1, ENSG00000272677, SPRED2, TMEM216, MAST1, PSME3, PIEZO2, CLCN7, PRKCZ-DT, AL157400.3, ASL, ABHD13,
ENSG00000267110, EIF3M, ENSG00000273155, BCAR3, FOXQ1, LIAS, ANAPC5, STK38, FNTB, MLF1-DT, RNU4-2, MYRFL, VMA21, ENSG00000244619, JMJD7, IFT56, FAM78A, PMM1, EIF3K, SLC1A4, LINC03050, PTPRN, TNS1, NFYB, SNURF,
LUZP1, FAM222A-AS1, BCDIN3D, ARID4A, AC009560.1, SNU13, ZNF747, AC092143.2, CAMKMT, DR1, KCNC3, KAT14, OPRM1, TOR1AIP1, TM7SF2, DBNL, MYH9, CREBZF, COL16A1, AAR2, SLC6A8, SOCS2, SF3A2, MSX1, AL137060.3,
TPST1, UHRF1, ZNF8-DT, LAMTOR5-AS1, ZHX1-C8orf76, ENSG00000283196, RNMT, NBEAL1, SPATA4, PIK3R1, BCAS1, SNORD15A, RPL7L1, ALG8, VPS51, ZBTB20, LINC01273, DNAJC2, ENSG00000258674, CCNH, TECPR2, ESAM, NCAPD2, ENSG00000260608, SUDS3
